Organism: Drosophila melanogaster
Source: FlyEnrichr library GO Biological Process GeneRIF
Set type: genes linked to the term through PubMed papers that mention both

Genes (27):
- zld (zelda)
- Cdk1 (Cyclin-dependent kinase 1)
- tkv (thickveins)
- dpp (decapentaplegic)
- Iris (iris)
- AGO2 (Argonaute 2)
- zen (zerknullt)
- kon (kon-tiki)
- jumu (jumeau)
- Egfr (Epidermal growth factor receptor)
- Arp1 (Actin-related protein 1)
- grp (grapes)
- N (Notch)
- robo2 (roundabout 2)
- CrebA (Cyclic-AMP response element binding protein A)
- sli (slit)
- Mad (Mothers against dpp)
- brk (brinker)
- Rab5 (Rab5)
- Ets21C (Ets at 21C)
- Nlg4 (Neuroligin 4)
- p115 (p115)
- scrib (scribble)
- osk (oskar)
- BEAF-32 (Boundary element-associated factor of 32kD)
- E(spl)m8-HLH (Enhancer of split m8, helix-loop-helix)
- mol (moladietz)

Gene list: positive regulation of growth (GO:0045927)
